# TG(20:4(5Z,8Z,11Z,14Z)/22:5(4Z,7Z,10Z,13Z,16Z)/22:5(7Z,10Z,13Z,16Z,19Z))

Organism: Homo sapiens
Source: Harmonizome dataset HMDB Metabolites of Enzymes
Set type: metabolite
Association: protein-metabolite associations by manual literature curation
Measurement: association by literature curation

Genes (34):
- APOA1 (apolipoprotein A1)
- APOA4 (apolipoprotein A4)
- APOA5 (apolipoprotein A5)
- APOB (apolipoprotein B)
- APOC3 (apolipoprotein C3)
- APOE (apolipoprotein E)
- CD36 (CD36 molecule (CD36 blood group))
- CEL (carboxyl ester lipase)
- CES1 (carboxylesterase 1)
- CETP (cholesteryl ester transfer protein)
- CPT1A (carnitine palmitoyltransferase 1A)
- CPT1B (carnitine palmitoyltransferase 1B)
- CPT2 (carnitine palmitoyltransferase 2)
- DGAT1 (diacylglycerol O-acyltransferase 1)
- DGAT2 (diacylglycerol O-acyltransferase 2)
- LIPA (lipase A, lysosomal acid type)
- LIPC (lipase C, hepatic type)
- LIPE (lipase E, hormone sensitive type)
- LIPF (lipase F, gastric type)
- LIPG (lipase G, endothelial type)
- LPL (lipoprotein lipase)
- MGLL (monoglyceride lipase)
- MOGAT1 (monoacylglycerol O-acyltransferase 1)
- MOGAT2 (monoacylglycerol O-acyltransferase 2)
- MOGAT3 (monoacylglycerol O-acyltransferase 3)
- MTTP (microsomal triglyceride transfer protein)
- P4HB (prolyl 4-hydroxylase subunit beta)
- PLB1 (phospholipase B1)
- PNLIP (pancreatic lipase)
- PNLIPRP1 (pancreatic lipase related protein 1)
- PNLIPRP2 (pancreatic lipase related protein 2 (gene/pseudogene))
- PNPLA3 (patatin like domain 3, 1-acylglycerol-3-phosphate O-acyltransferase)
- PNPLA4 (patatin like domain 4, phospholipase and triacylglycerol lipase)
- SLC27A1 (solute carrier family 27 member 1)

Link: http://www.hmdb.ca/metabolites/HMDB54262
